GO term: protein-DNA-RNA complex disassembly
Species: Mus musculus
Database: Gene Ontology annotations
Description: The disaggregation of a protein-DNA-RNA complex into its constituent components.
Identifier: GO:0001117
Parent terms: is a protein-DNA-RNA complex organization; is a protein-containing complex disassembly
Aspect: biological process
Evidence codes: ISO sequence orthology

Genes annotated directly (1):
- Pif1 (PIF1 5'-to-3' DNA helicase): involved in, ISO
